Organism: Homo sapiens
Source: Enrichr library Elsevier Pathway Collection
Set type: genes taking part in a curated pathway
Resource: http://www.transgene.ru/disease-pathways/

Genes (19):
- AKT1 (AKT serine/threonine kinase 1)
- BCL2 (BCL2 apoptosis regulator)
- CCNB1 (cyclin B1)
- CCND1 (cyclin D1)
- CCND2 (cyclin D2)
- GLI1 (GLI family zinc finger 1)
- GLI2 (GLI family zinc finger 2)
- GLI3 (GLI family zinc finger 3)
- GNAI1 (G protein subunit alpha i1)
- GSK3B (glycogen synthase kinase 3 beta)
- MYCN (MYCN proto-oncogene, bHLH transcription factor)
- NKX2-2 (NK2 homeobox 2)
- PAX6 (paired box 6)
- PTCH1 (patched 1)
- PTCH2 (patched 2)
- SHH (sonic hedgehog signaling molecule)
- SMO (smoothened, frizzled class receptor)
- STK36 (serine/threonine kinase 36)
- SUFU (SUFU negative regulator of hedgehog signaling)

Set: Hedgehog Signaling Activation by Blocking of Tumor Suppressors
